# Chronic Bronchitis

Organism: Mus musculus
Source: Rat Genome Database disease ontology annotations
Evidence codes: IEP expression pattern; ISO sequence orthology

A subcategory of CHRONIC OBSTRUCTIVE PULMONARY DISEASE. The disease is characterized by hypersecretion of mucus accompanied by a chronic (more than 3 months in 2 consecutive years) productive cough. Infectious agents are a major cause of chronic bronchitis.

Genes annotated directly (19):
- Arid1a (AT-rich interaction domain 1A): ISO from ClinVar PMID:25741868
- Ccl11 (C-C motif chemokine ligand 11): ISO PMID:11991282
- Cftr (CF transmembrane conductance regulator): ISO PMID:10767489 | susceptibility, ISO PMID:15463907
- Ctla4 (cytotoxic T-lymphocyte-associated protein 4): ISO PMID:19386687
- Cyp1a1 (cytochrome P450, family 1, subfamily a, polypeptide 1): susceptibility, ISO PMID:15928955
- Cyp2e1 (cytochrome P450, family 2, subfamily e, polypeptide 1): ISO PMID:14593914
- Edn1 (endothelin 1): IEP PMID:18631350
- Gc (vitamin D binding protein): susceptibility, ISO PMID:12096683
- Gstm1 (glutathione S-transferase, mu 1): ISO PMID:15125256 | severity, ISO PMID:9187680
- Gstt1 (glutathione S-transferase, theta 1): susceptibility, ISO PMID:15928955
- Icam1 (intercellular adhesion molecule 1): ISO PMID:19507274
- Il10 (interleukin 10): ISO PMID:19507274
- Il13 (interleukin 13): ISO PMID:14582911
- Il15 (interleukin 15): ISO PMID:11742275
- Il21r (interleukin 21 receptor): ISO from ClinVar PMID:22235133
- Mpo (myeloperoxidase): ISO PMID:11798689
- Nos2 (nitric oxide synthase 2, inducible): ISO PMID:19938219
- Npy (neuropeptide Y): ISO from CTD PMID:9731035
- Vegfa (vascular endothelial growth factor A): ISO from CTD PMID:19263519

Identifier: DOID:9007651
Parent terms: is a chronic obstructive pulmonary disease; is a bronchitis
